Gene set: scimitar syndrome
Species: Homo sapiens
Database: Harmonizome dataset DISEASES Text-mining Gene-Disease Association Evidence Scores
Set type: disease
Association: gene-disease associations from automated text-mining of biomedical literature
Measurement: association by text-mining

Genes (22):
- CORIN (corin, serine peptidase)
- ADA2 (adenosine deaminase 2)
- ANKRD1 (ankyrin repeat domain 1)
- VIPR1 (vasoactive intestinal peptide receptor 1)
- KLK11 (kallikrein related peptidase 11)
- HEY2 (hes related family bHLH transcription factor with YRPW motif 2)
- YARS1 (tyrosyl-tRNA synthetase 1)
- PDLIM1 (PDZ and LIM domain 1)
- GREM2 (gremlin 2, DAN family BMP antagonist)
- SNRPN (small nuclear ribonucleoprotein polypeptide N)
- TBX1 (T-box transcription factor 1)
- OR10T2 (olfactory receptor family 10 subfamily T member 2)
- FBN1 (fibrillin 1)
- MBTPS1 (membrane bound transcription factor peptidase, site 1)
- NOTCH1 (notch receptor 1)
- NPPA (natriuretic peptide A)
- TPM1 (tropomyosin 1)
- PDGFRA (platelet derived growth factor receptor alpha)
- GJA1 (gap junction protein alpha 1)
- LDLR (low density lipoprotein receptor)
- TNNT2 (troponin T2, cardiac type)
- DMD (dystrophin)
